MAPK9 (Homo sapiens): relations recorded in MSigDB transcription factor motif sets

MAPK9 has its expression controlled by CEBPD; MYOG; PITX2; POU1F1; STAT5A.